Organism: Homo sapiens
Source: Gene Ontology annotations
Aspect: molecular function
Evidence codes: IBA biological aspect of ancestor; IDA direct assay; IEA electronic annotation; ISS sequence or structural similarity; NAS non-traceable author statement; TAS traceable author statement

Genes annotated directly (11):
- EEF1G: enables, IEA
- EEF1B2: enables, NAS PMID:1886777; IEA
- GFM1: enables, IDA PMID:19716793; IEA; IBA
- EEF1D: enables, IEA
- EEF2: enables, IDA PMID:26593721; IBA
- EEFSEC: enables, IBA; IEA
- GTPBP1 (GTP binding protein 1): enables, IDA PMID:30108131; IBA
- EEF1A2: enables, IEA; ISS; IBA
- EEF1A1: enables, TAS PMID:17595531; IDA PMID:26593721; IDA PMID:36638793; IEA; 1 more
- EIF5A: enables, IEA; ISS; IBA
- TUFM: enables, IDA PMID:9332382; IEA; IBA

Genes annotated directly: enables, IEA; IBA (4):
EIF5A2, EIF5AL1, EEF1A1P5, TSFM

Shown not to apply (2):
- GFM2 (GTP dependent ribosome recycling factor mitochondrial GFM2): enables, IDA PMID:19716793
- GTPBP2 (GTP binding protein 2): enables, IDA PMID:30108131

Complexes and other annotated entities (3):
- Translation elongation factor 1, EEF1A1 variant complex: enables, NAS PMID:37082266
- Translation elongation factor 1, EEF1A2 variant complex: enables, NAS PMID:37082266
- Translation elongation factor 1, eEF1B complex: enables, NAS PMID:37082266

GO term: translation elongation factor activity
Functions in chain elongation during polypeptide synthesis at the ribosome.
Identifier: GO:0003746
Parent terms: is a translation factor activity
